Microscopic polyangiitis
Homo sapiens, Enrichr library Rare Diseases AutoRIF ARCHS4 Predictions

Set type: genes associated with a disease
Resource: https://amp.pharm.mssm.edu/geneshot/

Genes (200):
LSP1, GNAI2, TLR4, TNFRSF14, NCKAP1L, CFP, STAT6, SBNO2, CCDC88B, CYTH4, SH3BP1, CTSZ, DPEP2, SIRPB2, C3AR1, FERMT3, SECTM1, CSK, ALOX5, VAV1, LILRA6, SPI1, MGAT1, RELT, MYO1G,
AMPD3, LILRB3, EHBP1L1, MPEG1, SIPA1, CYBA, PIK3R5, PLCB2, FCER1G, EVI2B, COTL1, SLC43A2, TYMP, AOAH, MX2, NBEAL2, RASSF5, CCR1, ITGAX, SIGLEC9, HCLS1, SIRPB1, CYTH1, IRF5, GRN,
RELB, OSCAR, P2RY13, PILRA, ACSL1, HCK, PLEKHO2, CTSS, ARHGAP45, GMIP, TNIP1, RNF19B, TCIRG1, TGFB1, HELZ2, NADK, NOD2, ADGRE5, ARHGAP27, IL6R, CD300LB, LILRB4, MYD88, LITAF, NCF2,
MOB3A, TLR2, LYN, SELPLG, TNFAIP2, HLA-E, SLC15A3, TYK2, IL10RA, CD4, PTPN6, LCP2, IFI30, GRK2, MYO1F, PRKCD, SHKBP1, WIPF1, APOBR, ADAM8, PIK3AP1, VASP, TLR8, VSIR, RHOG,
WAS, PTAFR, FCGRT, EMILIN2, LGALS9, PPM1M, GPSM3, PPP1R18, SQOR, HRH2, RPS6KA1, PARP10, TOM1, PIK3CD, STX11, DOCK2, TFEB, AP5B1, LCP1, NCF1C, ELF4, ADA2, AQP9, CD14, ITGAM,
EHD1, NLRC5, IL17RA, IFNGR2, ZDHHC18, THEMIS2, NINJ1, ABTB1, FPR1, LAPTM5, NFAM1, STXBP2, CD53, ARRB2, CEACAM3, ELL, EFHD2, APBB1IP, NCF1B, LILRB2, HK3, HLA-A, SIGLEC1, CSF2RB, DHX58,
FMNL1, ARHGAP30, UNC93B1, GBP2, KLF13, TAP1, NCF1, IRF1, DOK3, C5AR1, PARVG, OGFR, NLRC4, CLEC4E, TRIM25, TNFRSF1B, TYROBP, SIGLEC5, SIGLEC14, STK40, ARAP1, HLA-B, CORO1A, LILRB1, PSAP,
ARHGAP4, MYO9B, TBXAS1, NFKB2, LRRC25, TMEM127, FCGR2C, BCL3, MAN2B1, PLBD1, NPL, NCF4, CSF1R, ADGRE2, RIN3, FGR, CEBPB, CYBB, SIRPA, SMAP2, CHST15, ADCY7, CD68, PLEKHO1, CCR5
